# inflammatory response to wounding

Organism: Canis lupus familiaris
Source: Gene Ontology annotations
Aspect: biological process
Evidence codes: IEA electronic annotation

The immediate defensive reaction by vertebrate tissue to injury caused by chemical or physical agents.

Genes annotated directly: involved in, IEA (5):
CCR2, IL6, NFKBIZ, TLR3, TNF

Further genes annotated to more specific terms (4):
- F2R (coagulation factor II thrombin receptor)
- HIF1A (hypoxia inducible factor 1 subunit alpha)
- HMOX1 (heme oxygenase 1)
- TLR4 (toll like receptor 4)

Identifier: GO:0090594
Parent terms: is a inflammatory response; is a response to wounding
Child terms with annotated genes: wound healing involved in inflammatory response (4)
